# dosage compensation by inactivation of X chromosome

Organism: Homo sapiens
Source: Gene Ontology annotations
Aspect: biological process
Evidence codes: IDA direct assay; IEA electronic annotation; IMP mutant phenotype; ISS sequence or structural similarity

Compensating for the two-fold variation in X-chromosome:autosome ratios between sexes by heterochromatin formation leading to a global inactivation of all, or most of, the genes on one of the X-chromosomes in the XX sex.

Genes annotated directly (11):
- HNRNPU (heterogeneous nuclear ribonucleoprotein U): involved in, ISS; IEA
- METTL3 (methyltransferase 3, N6-adenosine-methyltransferase complex catalytic subunit): involved in, IDA PMID:27602518
- KAT8 (lysine acetyltransferase 8): involved in, IEA
- MACROH2A2 (macroH2A.2 histone): acts upstream of or within, IDA PMID:11331621 | involved in, IEA
- SMCHD1 (structural maintenance of chromosomes flexible hinge domain containing 1): involved in, IDA PMID:23542155; IEA
- LRIF1 (ligand dependent nuclear receptor interacting factor 1): involved in, IMP PMID:23542155
- YTHDC1 (YTH N6-methyladenosine RNA binding protein C1): involved in, IDA PMID:27602518
- MACROH2A1 (macroH2A.1 histone): acts upstream of or within, IDA PMID:11331621 | involved in, IEA
- RBM15B (RNA binding motif protein 15B): involved in, IDA PMID:27602518; IEA
- XIST (X inactive specific transcript): involved in, IEA
- RBM15 (RNA binding motif protein 15): involved in, IDA PMID:27602518; IEA

Complexes and other annotated entities (26):
- HSALNT0283657: involved in, IEA
- PREDICTED lncRNA (TCONS_00275331): involved in, IEA
- X inactive specific transcript: involved in, IEA
- sRNA (ENSG00000277577.1): involved in, IEA
- X inactive specific transcript, transcript variant 8 (XIST): involved in, IEA
- X inactive specific transcript, transcript variant 9 (XIST): involved in, IEA
- X inactive specific transcript (XIST): involved in, IEA
- X inactive specific transcript, transcript variant 3 (XIST): involved in, IEA
- HSALNT0407920: involved in, IEA
- ATOH7 (atonal bHLH transcription factor 7): involved in, IEA
- X inactive specific transcript, transcript variant 4 (XIST): involved in, IEA
- PREDICTED lncRNA (TCONS_00275336): involved in, IEA
- X inactive specific transcript, transcript variant 10 (XIST): involved in, IEA
- X inactive specific transcript, transcript variant 2 (XIST): involved in, IEA
- PREDICTED lncRNA (TCONS_00275332): involved in, IEA
- X inactive specific transcript, transcript variant 7 (XIST): involved in, IEA
- non-coding RNA: involved in, IEA
- PREDICTED lncRNA (TCONS_00275333): involved in, IEA
- X inactive specific transcript, transcript variant 6 (XIST): involved in, IEA
- X inactive specific transcript, transcript variant 5 (XIST): involved in, IEA
- X inactive specific transcript, transcript variant 13 (XIST): involved in, IEA
- X inactive specific transcript, transcript variant 11 (XIST): involved in, IEA
- X inactive specific transcript, transcript variant 12 (XIST): involved in, IEA
- long non-coding RNA NONHSAT223415.1: involved in, IEA
- PREDICTED lncRNA (TCONS_00275335): involved in, IEA
- sRNA (ENSG00000278039.1): involved in, IEA

Further genes annotated to more specific terms (8):
CDYL, HDAC3, HNRNPK, LBR, PCGF3, PCGF5, RLIM, SPEN

Identifier: GO:0009048
Synonyms: X chromosome inactivation
Parent terms: is a sex-chromosome dosage compensation; is a heterochromatin formation
Child terms with annotated genes: random inactivation of X chromosome (10)
